Organism: Bos taurus
Source: Gene Ontology annotations
Aspect: biological process
Evidence codes: IEA electronic annotation; ISS sequence or structural similarity

Genes annotated directly (2):
- FER (FER tyrosine kinase): involved in, IEA
- ENPP3 (ectonucleotide pyrophosphatase/phosphodiesterase 3): involved in, ISS; IEA

GO term: negative regulation of mast cell activation involved in immune response
Any process that stops, prevents, or reduces the frequency, rate, or extent of mast cell activation as part of an immune response.
Identifier: GO:0033007
Parent terms: is a negative regulation of immune effector process; is a negative regulation of mast cell activation; is a negative regulation of immune response
Regulates: negatively regulates mast cell activation involved in immune response
